# RHO GTPases regulate CFTR trafficking

Organism: Rattus norvegicus
Source: Reactome, Enrichment Map gene sets
Note: members projected from human orthologs

Genes (3):
Rhoq Gopc Cftr

Identifier: 10186473
